# olfactory bulb interneuron development

Organism: Canis lupus familiaris
Source: Gene Ontology annotations
Aspect: biological process
Evidence codes: IEA electronic annotation

The process whose specific outcome is the progression of an interneuron residing in the olfactory bulb, from its initial commitment, to the fully functional differentiated cell.

Genes annotated directly (1):
- WNT5A (Wnt family member 5A): involved in, IEA

Identifier: GO:0021891
Parent terms: is a central nervous system neuron development; part of olfactory bulb interneuron differentiation
